apolipoprotein receptor binding
Bos taurus, Gene Ontology annotations

Binding to an apolipoprotein receptor.

Identifier: GO:0034190
Parent terms: is a signaling receptor binding
Child terms with annotated genes: apolipoprotein A-I receptor binding (2)
Aspect: molecular function
Evidence codes: IEA electronic annotation

Genes annotated directly (2):
- APOA2 (apolipoprotein A2): enables, IEA
- APOA1 (apolipoprotein A1): enables, IEA

Further genes annotated to more specific terms (1):
- ABCA12 (ATP binding cassette subfamily A member 12)
